Organism: Danio rerio
Source: FishEnrichr library GO Biological Process 2018
Set type: genes annotated to a Gene Ontology biological process

Genes (51):
- ablim3 (actin binding LIM protein family, member 3)
- armc9 (armadillo repeat containing 9)
- bbs2 (Bardet-Biedl syndrome 2)
- catip (ciliogenesis associated TTC17 interacting protein)
- ccdc28b (coiled-coil domain containing 28B)
- cep70 (centrosomal protein 70)
- cep83 (centrosomal protein 83)
- cep89 (centrosomal protein 89)
- crb2b (crumbs cell polarity complex component 2b)
- dub (duboraya)
- dync2i2 (dynein 2 intermediate chain 2)
- dynll1 (dynein, light chain, LC8-type 1)
- dzip1 (DAZ interacting zinc finger protein 1)
- ehd3 (EH domain containing 3)
- fam161a (FAM161 centrosomal protein A)
- fam161b (FAM161 centrosomal protein B)
- fgf8a (fibroblast growth factor 8a)
- fzd2 (frizzled class receptor 2)
- ier2a (immediate early response 2a)
- ift172 (intraflagellar transport 172)
- ift20 (intraflagellar transport 20 homolog (Chlamydomonas))
- ift27 (intraflagellar transport 27 homolog (Chlamydomonas))
- ift38 (intraflagellar transport 38)
- ift46 (intraflagellar transport 46 homolog (Chlamydomonas))
- ift52 (intraflagellar transport 52 homolog (Chlamydomonas))
- ift57 (intraflagellar transport 57 homolog (Chlamydomonas))
- ift70 (intraflagellar transport 70)
- itga8 (integrin subunit alpha 8)
- jazf1b (JAZF zinc finger 1b)
- lpar3 (lysophosphatidic acid receptor 3)
- mcamb (melanoma cell adhesion molecule b)
- mustn1a (musculoskeletal, embryonic nuclear protein 1a)
- myb (MYB proto-oncogene, transcription factor)
- notch1a (notch receptor 1a)
- parvaa (parvin, alpha a)
- parvab (parvin, alpha b)
- plk4 (polo-like kinase 4 (Drosophila))
- prickle2b (prickle homolog 2b)
- rabep1 (rabaptin, RAB GTPase binding effector protein 1)
- rfx2 (regulatory factor X, 2 (influences HLA class II expression))
- rilp (Rab interacting lysosomal protein)
- rilpl1 (Rab interacting lysosomal protein-like 1)
- rilpl2 (Rab interacting lysosomal protein-like 2)
- rpe (ribulose-5-phosphate-3-epimerase)
- rttn (rotatin)
- si:cabz01080295
- si:dkey-26i13
- tbc1d32 (TBC1 domain family, member 32)
- ttc9c (tetratricopeptide repeat domain 9C)
- ubxn10 (UBX domain protein 10)
- wdr35 (WD repeat domain 35)

Gene set: cilium organization (GO:0044782)
